# heterotrimeric G-protein binding

Organism: Sus scrofa
Source: Gene Ontology annotations
Aspect: molecular function
Evidence codes: IEA electronic annotation

Binding to a heterotrimeric G-protein.

Genes annotated directly: enables, IEA (5):
ADRA2A CAV2 CETN2 CETN4 DRD1

Identifier: GO:0032795
Parent terms: is a protein-containing complex binding
